# Exertional headache

Organism: Homo sapiens
Source: Enrichr library Rare Diseases AutoRIF ARCHS4 Predictions
Set type: genes associated with a disease
Resource: https://amp.pharm.mssm.edu/geneshot/

Genes (200):
ESPL1, CCAR2, TTLL12, SERBP1, HNRNPD, WDR5, NCAPG2, UBR4, NOLC1, CAPN15, DUS1L, PGAM5, NUP205, GATAD2A, HNRNPUL1, SETD1A, NUP188, NASP, INTS1, MYBBP1A, TSR1, FKBP4, MCM5, ARHGAP11A, LRPPRC,
SCRIB, PARP1, IPO7, KHSRP, SSRP1, EIF4G1, CHD4, CHTF18, U2AF2, EIF3B, MYO19, THOP1, DHX9, AP3D1, SHMT2, TCF3, PHRF1, HDGF, ENTR1, WDR62, TAF15, SMARCD1, AHCY, LIG1, HNRNPU,
MCM7, PRPF19, STRN4, MTA2, SPINDOC, PFAS, IRAK1, SNRNP200, GANAB, MYBL2, RRP1B, MCM2, SLC7A1, ANKRD52, UPF1, RFWD3, POLR1A, SLC25A10, PA2G4, RCC2, PDCD11, CNOT3, SRCAP, POLRMT, PRPF8,
NACC1, CDT1, HNRNPL, SAPCD2, YBX1, NSUN2, IPO4, TCOF1, SMG5, PES1, MTA1, H2AX, ATAD3A, NCAPD3, TICRR, PRKDC, ZBTB12, POLD1, HNRNPM, KIFC1, SNRPA, RRS1, LRRC59, CDC25A, ILF3,
TRAP1, GCN1, TRRAP, SMC1A, NSD2, PSMD3, PABPC1, NPM3, SLC1A5, TONSL, CARM1, MDC1, PRRC2A, POM121, SRRT, SMPD4, ANAPC1, GTF3C1, ZNF598, MCM3, HNRNPAB, SYMPK, RPTOR, HNRNPA2B1, TOMM40,
PKMYT1, EIF3A, KPNB1, LMNB2, UBE2S, XPOT, DAZAP1, PELP1, HCFC1, HSPD1, ICMT, MAZ, PABPC4, SRSF1, ZMYND19, SMARCC1, EIF5A, POLE, RAC3, HIRA, DDX11, IQGAP3, LONP1, MKI67, PTBP1,
CHAF1A, LMNB1, RCC1, MTHFD1, CTPS1, CDCA5, HUWE1, NUP153, NOC2L, RANGAP1, FUS, VARS1, PRR12, NUP210, INCENP, HEATR1, ALYREF, SF3B3, CHERP, DHX37, EEF2, MCM4, PPM1G, CCNF, LARP1,
DDX54, URB1, ATXN2L, SF3A2, E2F1, SFPQ, NCAPD2, WDR4, POLR2A, NOP9, CLUH, HNRNPA3, SENP3, MTOR, FBXL19, MDN1, RAVER1, UBTF, RANBP1, TRIM28, CCDC86, CNOT1, FOXM1, TFDP1, NOP14
